dilated cardiomyopathy 1J
Drosophila melanogaster, Alliance of Genome Resources disease annotations

A dilated cardiomyopathy that has material basis in mutation in the EYA4 gene on chromosome 6q23.2.

Identifier: DOID:0110440
Synonyms: CMD1J; dilated cardiomyopathy with sensorineural hearing loss, autosomal dominant; neurosensory deafness with dilated cardiomyopathy; neurosensory hearing loss with dilated cardiomyopathy; sensorineural deafness with dilated cardiomyopathy; sensorineural hearing loss with dilated cardiomyopathy
Parent terms: is a monogenic disease; is a sensorineural hearing loss; is a dilated cardiomyopathy
Evidence codes: IEA electronic annotation

Associated genes (1):
- eya (eyes absent): implicated via orthology, IEA based on EYA4 (Hsa)
